FOSL2 (FOS like 2, AP-1 transcription factor subunit)
Homo sapiens, ChEA3 tissue library, adipose

Content: genes co-expressed with the factor in samples of this tissue

Co-expressed genes (300):
SOCS3, MYC, CSRNP1, ADAMTS4, SBNO2, JUNB, PPRC1, TRIB1, ADAMTS1, ARID5A, SLC2A3, MCL1, PPP1R15B, SEMA4A, SLC25A25, KDM6B, MIDN, CHSY1, RPL3P6, PLK3, SERTAD1, GADD45B, ETS2, C11orf91, ELL,
ADAMTS9, GPRC5A, THBD, NR4A3, RP11-274J7.3, ITPKC, CHD1, UBE2CP3, CTD-2036J7.1, RPS16P5, SIK1, RP5-916O11.3, DUSP1, SLFNL1, RFX2, CEMIP2, NR4A1, SELE, CDH19, C11orf96, MARK2P8, PDCD1, RPL12P31, LETM2, RP11-16E23.4,
ZNF460, NFKBIZ, FOSB, PIM1, RP11-86K22.1, LMNA, RRP12, LONRF3, RPL4P6, RP11-486B10.4, LDLR, HBEGF, USP36, ZFP36, NAMPT, BANF1P1, GPRC5D, DYNLT4, RPS20P15, BACH1, TBX20, RP11-43D4.2, BLZF2P, ARID5B, PLSCR2,
PGAP1, RP1-47A17.1, C2CD4B, OSM, PPP1R15A, DOT1L, MAT2A, RP11-415I12.2, C3orf36, BHLHE40, DDX21, CCL2, ITGB8, EGR3, STAT3, RPS20P22, CXCL2, KLF4, RP11-631M6.3, PEBP1P3, SLC25A44, DLC1, RP11-354B3.1, TP53BP2, PDE4B,
TAF4B, IL4R, CEBPD, MAP3K8, AC096921.2, RP11-391L3.5, PDCL3P5, NFIL3, C7, ACSM6, RP11-745A24.1, VMP1, RP11-254B13.4, OR52N1, ETF1P2, PLAUR, GFPT2, CRISPLD2, NFATC2, JMJD1C, RP11-293A21.2, S1PR3, GATA6, DUSP2, CH25H,
RP11-392A14.9, ZBTB21, TATDN2P2, IGHV2-26, QRFP, NFATC1, OR52N5, CH17-60O17.5, RPL21P23, ABL1, CYSLTR2, ZNF331, FOXO3, APOLD1, NFKB1, RP11-384A12.1, IL1RAP, ALDH7A1P2, MCTP2, SH2B2, RP11-456P18.2, UGCG, SGK1, IGKV1-33, ARC,
ARL5B, ARRDC4, EIF4EP1, TVP23CP1, MFHAS1, MAP3K14, IGHV4-61, NR4A2, PLCG2, NFKBID, COL4A4, SLC7A5P1, IGHV4-28, IGHV3-33, RP11-436M15.1, RP11-571F15.2, RANBP2, SPATA31G1, IL1R1, AFF4, SLC4A7, FOS, SEMA4C, CCL21, TRRAP,
ATP1A1, SSH1, HOMER1, SPSB1, IGHG2, LRP1, RELT, IGKV1D-13, IGHV4-55, IGLV1-51, SOX17, TLNRD1, TASOR2, DHX37, HELZ2, HIVEP1, ANKLE2, IER2, RBMS1P1, MFSD2A, AC073052.1, DUSP5, TRA2B, RNF122, IGHV3-21,
FCAR, ARAP2, KBTBD11-OT1, UBR4, ATP11A, IGSF9B, IGLV1-40, TSC22D2, IGLV2-11, ZBED4, THBS1, RARA, SHB, NUP153, AC005105.2, EID3, ZNF516, PRELID1P3, SLC39A14, RP11-107K17.2, RYR2, AC002543.2, GLIS3, IGHA2, SUMO2P8,
RP1-168P16.3, SLC11A1, SEC16A, ABL2, IGHA1, AKAP13, RP11-142L1.3, IGHV3-64, CNKSR3, C2CD4A, ATP5PDP4, RP11-117N2.2, CTD-2024I7.1, SAMSN1, LINGO3, TMEM14EP, BCAR1, NOLC1, ERN1, NRXN1, RP5-979D14.1, AL136097.1, IGF1R, IGHV4-39, CH507-42P11.8,
AC141272.1, RGS16, RP11-367H5.8, OTUD4, IGHG3, CH17-212P11.4, IL17REL, AC068491.3, ITPRIP, FBXW4P1, CTC-232P5.4, RELB, IGLV3-19, WHRN, ATF3, IGLC1, AC012314.19, IRF1, TREH, DHX34, NPHP4, JUN, EVA1C, LMTK1, PRDX3P1,
FLNA, ADAM8, COL4A3, UAP1, RCC2P6, IGKV3-15, OR56B2, SMAD3, NUP98, PTPN1, ZBTB43, IGLV3-21, RRBP1, IGHV1-24, IGHV1-46, RLIM, CTDP1, CREM, MARCKSL1P1, OR52N3P, GRB10, CLEC16A, ZNF415P1, GTPBP1, MRTFA
